preribosome, small subunit precursor (GO:0030688)
Homo sapiens, miEAA, GO Annotations indirect mature

microRNAs (137):
hsa-let-7a-5p, hsa-let-7b-5p, hsa-miR-100-5p, hsa-miR-101-3p, hsa-miR-106a-5p, hsa-miR-106b-5p, hsa-miR-10a-5p, hsa-miR-1208, hsa-miR-1228-5p, hsa-miR-125b-5p, hsa-miR-1270, hsa-miR-1276, hsa-miR-128-3p, hsa-miR-1281, hsa-miR-1324, hsa-miR-1343-3p, hsa-miR-139-3p, hsa-miR-140-5p, hsa-miR-142-5p, hsa-miR-155-5p, hsa-miR-16-5p, hsa-miR-17-5p, hsa-miR-181b-2-3p, hsa-miR-181b-3p, hsa-miR-183-5p,
hsa-miR-186-5p, hsa-miR-18a-5p, hsa-miR-18b-5p, hsa-miR-192-5p, hsa-miR-194-3p, hsa-miR-203a-3p, hsa-miR-20a-5p, hsa-miR-20b-5p, hsa-miR-2115-3p, hsa-miR-215-5p, hsa-miR-23b-3p, hsa-miR-2467-5p, hsa-miR-27b-3p, hsa-miR-296-3p, hsa-miR-29a-3p, hsa-miR-29b-3p, hsa-miR-29c-3p, hsa-miR-29c-5p, hsa-miR-302a-3p, hsa-miR-302b-3p, hsa-miR-302c-3p, hsa-miR-302d-3p, hsa-miR-302e, hsa-miR-3074-5p, hsa-miR-3145-3p,
hsa-miR-3150a-5p, hsa-miR-3150b-5p, hsa-miR-3165, hsa-miR-3171, hsa-miR-3188, hsa-miR-32-3p, hsa-miR-320a-3p, hsa-miR-326, hsa-miR-335-3p, hsa-miR-340-5p, hsa-miR-3605-5p, hsa-miR-3609, hsa-miR-361-5p, hsa-miR-3613-3p, hsa-miR-3622b-5p, hsa-miR-3668, hsa-miR-3690, hsa-miR-371a-5p, hsa-miR-371b-5p, hsa-miR-372-3p, hsa-miR-372-5p, hsa-miR-373-3p, hsa-miR-373-5p, hsa-miR-378a-3p, hsa-miR-3934-3p,
hsa-miR-3940-5p, hsa-miR-3975, hsa-miR-412-3p, hsa-miR-421, hsa-miR-4253, hsa-miR-4254, hsa-miR-4316, hsa-miR-4420, hsa-miR-4507, hsa-miR-4635, hsa-miR-4683, hsa-miR-4699-5p, hsa-miR-4709-3p, hsa-miR-4710, hsa-miR-4735-3p, hsa-miR-4781-5p, hsa-miR-4796-3p, hsa-miR-484, hsa-miR-485-5p, hsa-miR-496, hsa-miR-5090, hsa-miR-5093, hsa-miR-519d-3p, hsa-miR-520a-3p, hsa-miR-520b-3p,
hsa-miR-520c-3p, hsa-miR-520d-3p, hsa-miR-520e-3p, hsa-miR-520f-3p, hsa-miR-526b-3p, hsa-miR-548ah-5p, hsa-miR-549a-3p, hsa-miR-5590-3p, hsa-miR-5693, hsa-miR-576-3p, hsa-miR-614, hsa-miR-616-5p, hsa-miR-620, hsa-miR-629-5p, hsa-miR-636, hsa-miR-646, hsa-miR-653-3p, hsa-miR-6754-3p, hsa-miR-6760-3p, hsa-miR-6773-3p, hsa-miR-6775-5p, hsa-miR-6778-3p, hsa-miR-6783-3p, hsa-miR-6818-3p, hsa-miR-6837-3p,
hsa-miR-6839-3p, hsa-miR-6847-5p, hsa-miR-6862-5p, hsa-miR-6880-5p, hsa-miR-6884-5p, hsa-miR-7152-5p, hsa-miR-744-5p, hsa-miR-8071, hsa-miR-92a-3p, hsa-miR-93-5p, hsa-miR-935, hsa-miR-98-5p
